Kinase: PRKCA (protein kinase C alpha)
Species: Homo sapiens
Database: KEA3, STRING library
Content: functional partners from STRING

Associated proteins (1403):
A1BG-AS1, ABCA13, ABCB1, ABCC1, ABCG2, ACE, ACIN1, ACTA1, ACTB, ACTG1, ACTN1, ADAM12, ADAM17, ADAM33, ADAMTS4, ADAP1, ADCY1, ADCY2, ADCY3, ADCY4, ADCY5, ADCY6, ADCY7, ADCY8, ADCY9,
ADCYAP1, ADCYAP1R1, ADD3, ADGB, ADH5, ADIPOQ, ADRA1A, ADRA1B, ADRA1D, ADRA2A, ADRA2B, ADRA2C, ADRB1, ADRB2, ADRB3, AFAP1, AGPAT2, AGTR1, AGTR2, AKAP12, AKAP13, AKAP5, AKR1B1, AKT1S1, ALB,
AMZ2, ANK3, ANO3, ANXA2, ANXA5, ANXA6, ANXA7, AP2A1, APBB2, APC, APC2, APLP2, APOE, APP, APPL1, APTX, AQP7, AR, ARAF, ARF1, ARF3, ARF5, ARF6, ARHGAP1, ARHGAP35,
ARHGDIA, ARHGEF1, ARR3, ARTN, ASAP1, ASF1A, ASIC1, ASPM, ATF2, ATF4, ATF6B, ATM, ATP12A, ATP1A1, ATP2A2, ATP2B1, ATP2B2, ATP4B, ATP6AP1, ATP7A, ATXN1, AVEN, AVP, AVPR1A, AVPR1B,
AXIN1, AXIN2, AZI2, BACE1, BANP, BAP1, BAZ1A, BCAR1, BCL2, BCL2L1, BCL2L11, BDNF, BHLHE23, BIRC5, BMAL1, BRAF, BRCA1, BSCL2, BSN, BTG2, BTK, C1QBP, C3AR1, C5AR1, CA4,
CABIN1, CABP5, CACNA1A, CACNA1B, CACNA1C, CACNA1D, CACNA1G, CACNA2D1, CACNB1, CACNB2, CACNB3, CACNB4, CACNG1, CACNG2, CACNG3, CACNG4, CACNG5, CACNG7, CACYBP, CALB1, CALB2, CALCB, CALD1, CALM1, CALM2,
CALM3, CAMK2A, CAMK2D, CAMK2G, CAPN1, CAPN10, CAPN11, CAPN12, CAPN13, CAPN14, CAPN15, CAPN2, CAPN3, CAPN5, CAPN6, CAPN7, CAPN8, CAPN9, CARD10, CARD11, CARD14, CASK, CASP3, CASP8, CASP9,
CASR, CAST, CAT, CAV1, CAV2, CAV3, CAVIN1, CAVIN2, CBL, CCDC136, CCK, CCL11, CCL2, CCL24, CCL26, CCL5, CCN2, CCNA2, CCNB1, CCNB2, CCND1, CCND2, CCND3, CCR3, CCT7,
CD163, CD19, CD1D, CD28, CD34, CD38, CD4, CD40, CD44, CD5, CD53, CD59, CD80, CD86, CD8A, CD9, CD99L2, CDC14A, CDC25A, CDC27, CDC42, CDC42SE1, CDH1, CDH17, CDH2,
CDH5, CDKN1A, CDKN1B, CDKN2A, CDKN2B, CDKN3, CEBPB, CEL, CELF1, CEP112, CFAP77, CFTR, CHAT, CHCHD2, CHI3L1, CHP2, CHST2, CHUK, CISH, CKM, CLIC2, CLOCK, CLTC, CNKSR2, CNN1,
CNN2, CNN3, COL1A1, COL4A5, COQ8A, CORO1B, CORT, CPAP, CPNE4, CPT2, CPXM2, CRADD, CRB1, CREB1, CREB3, CREB3L1, CREB3L2, CREB3L3, CREB3L4, CREB5, CREBBP, CREM, CRK, CRTAC1, CRX,
CRYAB, CSF2, CSRP3, CTBP2, CTIF, CTLA4, CTNNB1, CTNND1, CTSB, CTSD, CUX1, CXCL10, CXCL8, CXCR4, CYBB, CYCS, CYFIP1, CYP3A4, CYTH2, DAB2IP, DACT1, DACT2, DACT3, DAG1, DCAF6,
DCK, DDIT3, DDIT4, DDX5, DECR1, DENND1B, DEPTOR, DGKA, DGKD, DGKE, DGKH, DGKI, DGKQ, DGKZ, DKC1, DLG1, DLG2, DLG3, DLG4, DLG5, DLX3, DNAJC10, DNER, DNM1, DPP3,
DPP4, DPYSL5, DRD2, DRD3, DRG1, DSP, DUSP1, DUSP11, DVL1, DVL2, DVL3, EARS2, EDF1, EDN1, EDNRA, EDNRB, EEF1D, EEF2K, EGF, EGFR, EGLN1, EGLN2, EGLN3, EGR1, EI24,
EIF2S1, EIF4B, EIF4E, EIF4EBP1, EIF4EBP2, EIF4EBP3, EIF4G1, EIF6, ELAVL1, ELK1, ELOC, EMD, ENO1, ENPP4, ENPP5, ENTPD5, ENTREP2, EOMES, EP300, EPHA1, EPHB2, ERBB2, ERBB3, ERBB4, ERCC2,
ERN1, ERP44, ERVW-1, ESR1, ESRRA, ETS1, EWSR1, EXOC2, EZR, F11R, F2R, FABP4, FAS, FASLG, FBXO21, FBXW7, FCER1A, FCER1G, FCGR2B, FCGR3A, FEN1, FFAR4, FGD4, FGF13, FGF2,
FKBP1A, FKBP2, FKBP6, FKBP8, FLG, FLII, FLNA, FLNC, FLT3LG, FN1, FN3K, FOS, FOXM1, FOXO1, FOXO3, FOXP3, FSCN1, FTO, FUT4, FYN, FZD4, GAB2, GABRB1, GABRB3, GABRG2,
GABRR1, GABRR2, GABRR3, GAD1, GAD2, GADD45A, GADD45B, GADD45G, GAP43, GAPDH, GAS2, GATA1, GATA3, GCG, GCLM, GCM2, GDNF, GEN1, GFAP, GFM1, GFPT1, GFRA1, GFRA2, GFRA3, GFRA4,
GHRH, GIMAP1, GIPC1, GJA1, GJA10, GJA3, GJA4, GJA5, GJA8, GJA9, GJB1, GJB2, GJB3, GJB4, GJB5, GJB6, GJB7, GJC1, GJC2, GJC3, GJD2, GJD3, GJD4, GLI3, GLRX3,
GLUL, GMFB, GNA11, GNA12, GNA13, GNA14, GNA15, GNAI1, GNAI2, GNAI3, GNAO1, GNAQ, GNAS, GNAT1, GNAT2, GNAZ, GNB1, GNB2, GNB3, GNB4, GNB5, GNG10, GNG11, GNG12, GNG13,
GNG2, GNG3, GNG4, GNG5, GNG7, GNG8, GNGT1, GNGT2, GNRH1, GOLPH3, GOPC, GPLD1, GPM6A, GPR146, GPR179, GRAP, GRAP2, GRAPL, GRB2, GRHL1, GRHL2, GRHL3, GRIA1, GRIA2, GRIA3,
GRIA4, GRID1, GRID2IP, GRIK1, GRIK2, GRIN1, GRIN2A, GRIN2B, GRIN2C, GRIN2D, GRIN3A, GRIP1, GRIP2, GRK2, GRM1, GRM3, GRM4, GRM5, GRM6, GRM7, GRM8, GRP, GSK3A, GSK3B, GSN,
GSR, GUCA1C, GUK1, GYS1, GYS2, GZMK, H1-0, H1-1, H1-2, H1-3, H1-4, H1-5, H1-6, H2BC21, H3-4, H3-7, H3C1, HABP4, HAND1, HAND2, HAVCR1, HAVCR2, HBE1, HBEGF, HDAC1,
HDAC2, HDAC3, HDAC6, HDAC8, HELZ, HES1, HIF1A, HLA-A, HLA-DRB1, HLA-G, HMGA1, HMGA2, HMGB1, HMGN1, HMGN2, HMOX1, HMOX2, HNMT, HNRNPD, HOMER1, HOMER2, HPGDS, HR, HRAS, HSP90AA1,
HSP90AB1, HSPA1A, HSPA4, HSPB1, HSPB2, HSPB3, HSPB8, HSPG2, HTR7, HTT, IBTK, ICAM1, ICE2, IDI1, IFIH1, IFIT1, IFNA1, IFNA17, IFNA2, IFNA21, IFNAR2, IFNB1, IFNG, IGF1, IGF1R,
IGF2BP2, IGFBP5, IKBKB, IKBKE, IKBKG, IL10, IL13, IL16, IL17A, IL1A, IL1B, IL2, IL2RA, IL4, IL4R, IL5, IL6, IL9, IL9R, ILK, INPP5A, INS, INSR, IPCEF1, IQCB1,
IQGAP1, IRAK3, IREB2, IRF3, IRF7, IRS1, IRS2, ISL1, ITGA3, ITGA6, ITGAE, ITGAL, ITGAM, ITGAV, ITGB1, ITGB2, ITGB3, ITGB4, ITGB5, ITGB6, ITGB7, ITGB8, ITPKA, ITPKB, ITPR1,
ITPR2, ITPR3, IVL, JAK1, JAK2, JSRP1, JUN, KAZN, KCNA1, KCNC1, KCNE1, KCNE4, KCNG4, KCNJ8, KCNJ9, KCNMB1, KCNQ2, KCNS3, KDM1A, KEAP1, KIF17, KIT, KLF5, KLHL10, KNG1,
KPNA2, KRAS, KRT18, KRT19, LAMA1, LAMB1, LAMC2, LCK, LDB3, LDHA, LDHC, LEF1, LEMD2, LEMD3, LEP, LGALS1, LIN7A, LIN7C, LMNA, LMNB1, LNX1, LNX2, LOC102724560, LORICRIN, LPIN1,
LPIN2, LPIN3, LRGUK, LRIT3, LRP1B, LRP2BP, LRP6, LYN, MAF, MAGI2, MAGI3, MAP2, MAP2K1, MAP2K4, MAP2K7, MAP3K4, MAP4K4, MAPK1, MAPK10, MAPK14, MAPK3, MAPK7, MAPK8, MAPK9, MAPKAP1,
MAPT, MARCKS, MAVS, MBP, MC3R, MDM2, MEF2A, MET, MFSD6, MGMT, MINK1, MKNK1, MLST8, MMACHC, MMP1, MMP14, MMP2, MMP3, MMP9, MPDZ, MPO, MPP1, MPP2, MPP3, MPP4,
MPP7, MRAS, MSN, MTOR, MUC7, MYC, MYCBP2, MYCN, MYH1, MYH10, MYH11, MYH13, MYH14, MYH15, MYH2, MYH3, MYH4, MYH6, MYH7, MYH7B, MYH8, MYH9, MYL1, MYL12B, MYL2,
MYL6, MYL9, MYLK, MYO10, MYO15A, MYO16, MYO18A, MYO18B, MYO19, MYO1A, MYO1B, MYO1C, MYO1D, MYO1E, MYO1F, MYO1G, MYO1H, MYO3A, MYO3B, MYO5A, MYO5B, MYO5C, MYO6, MYO7A, MYO7B,
MYO9A, MYO9B, MYOD1, MYOZ1, MZF1, NAA60, NASP, NCAM1, NCF1, NCF2, NCOA1, NDOR1, NDUFAB1, NECTIN2, NEMP2, NES, NEUROD4, NF1, NF2, NFAM1, NFATC1, NFATC2, NFATC3, NFE2L2, NFKB1,
NFKB2, NFKBIA, NFKBIB, NGF, NHERF1, NHERF2, NKAIN3, NOD1, NOS1, NOS2, NOS3, NOTCH1, NOTCH2, NOVA1, NOX4, NOXA1, NPAS2, NPC1, NPSR1, NPY, NQO1, NR1H2, NR1H4, NR3C1, NR3C2,
NRAS, NRG1, NRG2, NRG3, NRG4, NRGN, NRK, NRL, NRTN, NT5C, NTRK1, NUMB, NUP88, NYX, OCLN, ODC1, OGG1, OPN4, OPRD1, OPRM1, ORMDL3, OTUD5, OTX2, P2RY12, P2RY2,
PA2G4, PALS1, PALS2, PAM, PARD3, PARD3B, PARK7, PARP1, PATJ, PAWR, PAX3, PAX6, PAX8, PC, PCDH15, PCP2, PCSK1, PDE4B, PDE4D, PDE6B, PDE8B, PDGFA, PDGFB, PDGFRB, PDIA3,
PDK1, PDK2, PDLIM2, PDLIM5, PDLIM7, PDPK1, PDYN, PDZD2, PEA15, PEBP1, PECAM1, PFKFB1, PFKFB2, PFKFB3, PFKFB4, PHF11, PHLPP1, PHLPP2, PI3, PICK1, PIK3CA, PIK3CG, PIK3R1, PIK3R2, PIK3R3,
PIK3R5, PIKFYVE, PIN1, PIP5K1A, PITPNA, PITPNB, PITPNC1, PITPNM1, PITPNM2, PITPNM3, PITX1, PKM, PKP1, PKP2, PKP3, PLA2G1B, PLA2G2A, PLA2G4A, PLA2G4B, PLA2G4C, PLA2G4D, PLA2G4E, PLA2G4F, PLA2G6, PLA2G7,
PLA2R1, PLAU, PLAUR, PLCB1, PLCB2, PLCB3, PLCB4, PLCD1, PLCD3, PLCD4, PLCE1, PLCG1, PLCG2, PLCL1, PLCXD2, PLCZ1, PLD1, PLD2, PLEC, PLEK, PLEKHA2, PLEKHH3, PLG, PMCH, PNPLA6,
PNPLA7, POLB, POLR1F, POMC, POTEF, POU1F1, POU4F1, POU4F2, POU5F1, PPARA, PPARG, PPARGC1A, PPM1A, PPP1R12A, PPP1R14A, PPP1R15A, PPP1R1A, PPP2CA, PPP2CB, PPP2R1A, PPP2R1B, PPP2R5A, PPP3CA, PPP3CB, PPP3CC,
PPP3R1, PRDM8, PREX1, PREX2, PRKACA, PRKACG, PRKAR1A, PRKAR1B, PRKAR2A, PRKAR2B, PRKCB, PRKCD, PRKCE, PRKCG, PRKCH, PRKCQ, PRKCZ, PRKD1, PRKD2, PRKD3, PRKG1, PRNP, PRPF31, PRR5, PRR5L,
PRRT2, PRSS23, PRSS53, PSEN1, PSMA6, PSMC6, PSPN, PTAFR, PTCRA, PTEN, PTER, PTGDR, PTGDR2, PTGES3, PTGIR, PTGS2, PTH, PTK2, PTK2B, PTPA, PTPN1, PTPN11, PTPN12, PTPN2, PTPN6,
PTPRM, PTPRZ1, PVALB, PXN, RAB4A, RAB8A, RAC1, RAC2, RAC3, RACK1, RADIL, RAF1, RAG1, RAG2, RALB, RALBP1, RAP1A, RAP2B, RARA, RARB, RASA1, RASAL2, RASGRP3, RASIP1, RB1,
RBCK1, RBL2, RCC1, RCVRN, RDX, REL, RELA, RELB, RELN, RET, RGS19, RGS2, RGS4, RGS7, RGS9BP, RHEB, RHO, RHOA, RHOB, RHOC, RHOD, RHOG, RICTOR, RIGI, RILPL1,
RIMS3, RIPK1, RLBP1, RNASE3, RNF31, ROBO2, ROCK1, ROCK2, ROM1, RORA, RPA3, RPE65, RPL10, RPL13A, RPRM, RPS6, RPS6KA2, RPS6KB1, RPTOR, RRAD, RRAGA, RRAGB, RRAGC, RRAGD, RRAS,
RRAS2, RUNX2, RXRA, RXRB, RXRG, SAA1, SAG, SATB1, SBSN, SCARB2, SCG5, SCGB1A1, SCGB2A1, SCGB3A2, SCGN, SCN2A, SCRIB, SCT, SCTR, SDC1, SDC2, SDC4, SDCBP, SDK1, SEBOX,
SELL, SELP, SEMG1, SEMG2, SERPINA4, SERPINE1, SFN, SGPP2, SH2B1, SH3KBP1, SHANK1, SHANK2, SHC1, SHCBP1, SIAH1, SIRT1, SIRT2, SIRT4, SIRT5, SKAP2, SLBP, SLC17A7, SLC17A8, SLC1A1, SLC1A2,
SLC1A7, SLC24A5, SLC26A5, SLC2A4, SLC36A1, SLC36A4, SLC44A1, SLC6A14, SLC6A3, SLC6A9, SLC7A1, SLC9A1, SLC9A2, SLC9A3, SMAD2, SMAD3, SMAD4, SMARCA5, SMO, SMPD2, SNAI1, SNAP23, SNAP25, SNCA, SNCG,
SOCS3, SORBS1, SOX10, SOX9, SPAG1, SPHK1, SPHK2, SPON1, SPP1, SPTAN1, SRC, SRF, SRP72, SRRM2, STARD7, STAT1, STAT3, STAT4, STAT5A, STAT5B, STAT6, STX4, STXBP1, STXBP2, STXBP3,
SUCLG1, SUCLG2, SV2A, SYK, SYN1, SYNE1, SYNGAP1, SYP, SYT14, SYT2, TAC1, TACR3, TAGLN3, TANK, TAS2R7, TBC1D19, TBK1, TBX21, TBXA2R, TCF7, TCF7L1, TCF7L2, TCFL5, TDG, TEP1,
TERF1, TERT, TEX2, TGFA, TGFB1, TGFBR1, TGFBR2, TGM1, TGM2, TGM3, TH, THBS1, THOC5, THRB, THY1, TIAL1, TIAM1, TJP1, TLR2, TLR4, TLR9, TMEM229B, TNF, TNFRSF8, TNFSF13B,
TNIK, TNNI3, TNNT2, TNP1, TNP2, TOP2A, TOP2B, TP53, TPH1, TPST1, TRAF3, TRAF6, TRAF7, TRIM29, TRIM41, TRPA1, TRPC1, TRPC3, TRPC4, TRPC5, TRPC6, TRPC7, TRPM1, TRPV1, TRPV4,
TRPV6, TRRAP, TSC1, TSC2, TSPAN8, TTC28, TTF1, TTF2, TTLL6, TTN, TUBB2A, TXN, TYK2, TYR, UBASH3A, UBASH3B, UBC, UBE2D3, UBE2S, UBQLN4, UCHL5, UCN, UCP2, UNC13A, UNC13B,
USP24, USP34, USP9X, VAV1, VAV3, VCAM1, VCL, VDR, VEGFA, VEGFD, VIM, VIP, VNN3P, VPS13D, VPS4B, VSTM2B, VSX1, VSX2, VTN, WDR18, WDR31, WDTC1, WNT11, WNT3A, WNT5A,
WNT7A, WNT7B, WSCD2, WT1, WWC1, WWC2, WWC3, XK, YARS1, YBX1, YIPF3, YPEL2, YWHAB, YWHAE, YWHAG, YWHAH, YWHAQ, YWHAZ, YY1, ZBP1, ZFPM2, ZIC4, ZMYND8, ZNF592, ZP3,
ZP4, ZSCAN1, ZYX
